Organism: Homo sapiens
Source: Enrichr library Rummagene transcription factors
Set type: gene sets mined from supplementary tables of open-access papers
Resource: https://rummagene.com/

Genes (96):
- PAFAH1B3 (platelet activating factor acetylhydrolase 1b catalytic subunit 3)
- ARF4 (ARF GTPase 4)
- TOP2A (DNA topoisomerase II alpha)
- AMOTL2 (angiomotin like 2)
- NME1 (NME/NM23 nucleoside diphosphate kinase 1)
- MRPL42 (mitochondrial ribosomal protein L42)
- APOBEC3F (apolipoprotein B mRNA editing enzyme catalytic subunit 3F)
- APOBEC3H (apolipoprotein B mRNA editing enzyme catalytic subunit 3H)
- NEK2 (NIMA related kinase 2)
- RRM2 (ribonucleotide reductase regulatory subunit M2)
- TPX2 (TPX2 microtubule nucleation factor)
- CEP55 (centrosomal protein 55)
- UBE2C (ubiquitin conjugating enzyme E2 C)
- CDKN3 (cyclin dependent kinase inhibitor 3)
- CCNB2 (cyclin B2)
- ECM2 (extracellular matrix protein 2)
- GINS1 (GINS complex subunit 1)
- PCLAF (PCNA clamp associated factor)
- BUB1 (BUB1 mitotic checkpoint serine/threonine kinase)
- CCNE2 (cyclin E2)
- LAGE3 (L antigen family member 3)
- EZH2 (enhancer of zeste 2 polycomb repressive complex 2 subunit)
- UBE2S (ubiquitin conjugating enzyme E2 S)
- CDC20 (cell division cycle 20)
- CHRDL1 (chordin like 1)
- ZWINT (ZW10 interacting kinetochore protein)
- JPT1 (Jupiter microtubule associated homolog 1)
- ARFGEF1 (ARF guanine nucleotide exchange factor 1)
- PRC1 (protein regulator of cytokinesis 1)
- MCM2 (minichromosome maintenance complex component 2)
- ZWILCH (zwilch kinetochore protein)
- FOXM1 (forkhead box M1)
- DONSON (DNA replication fork stabilization factor DONSON)
- BIRC5 (baculoviral IAP repeat containing 5)
- DPP3 (dipeptidyl peptidase 3)
- SQLE (squalene epoxidase)
- CCNB1 (cyclin B1)
- TTK (TTK protein kinase)
- KIF23 (kinesin family member 23)
- PPIF (peptidylprolyl isomerase F)
- APOBEC3G (apolipoprotein B mRNA editing enzyme catalytic subunit 3G)
- MOB1A (MOB kinase activator 1A)
- BUB1B (BUB1 mitotic checkpoint serine/threonine kinase B)
- CENPA (centromere protein A)
- KIF11 (kinesin family member 11)
- CBX7 (chromobox 7)
- ASPM (assembly factor for spindle microtubules)
- KIF20A (kinesin family member 20A)
- PDZD2 (PDZ domain containing 2)
- KPNA2 (karyopherin subunit alpha 2)
- CKAP2 (cytoskeleton associated protein 2)
- SMC4 (structural maintenance of chromosomes 4)
- ARF1 (ARF GTPase 1)
- HJURP (Holliday junction recognition protein)
- CENPU (centromere protein U)
- BUB3 (BUB3 mitotic checkpoint protein)
- PBK (PDZ binding kinase)
- F3 (coagulation factor III, tissue factor)
- APOBEC3D (apolipoprotein B mRNA editing enzyme catalytic subunit 3D)
- DST (dystonin)
- CORO2A (coronin 2A)
- FANCI (FA complementation group I)
- NUP210 (nucleoporin 210)
- DTL (denticleless E3 ubiquitin protein ligase adapter)
- TIMELESS (timeless circadian regulator)
- RAD51AP1 (RAD51 associated protein 1)
- HMGB3 (high mobility group box 3)
- DLGAP5 (DLG associated protein 5)
- RACGAP1 (Rac GTPase activating protein 1)
- MELK (maternal embryonic leucine zipper kinase)
- NCAPG (non-SMC condensin I complex subunit G)
- GPC3 (glypican 3)
- HMMR (hyaluronan mediated motility receptor)
- APOBEC3B (apolipoprotein B mRNA editing enzyme catalytic subunit 3B)
- PCNA (proliferating cell nuclear antigen)
- NDC80 (NDC80 kinetochore complex component)
- CKS2 (CDC28 protein kinase regulatory subunit 2)
- MCM4 (minichromosome maintenance complex component 4)
- KIF4A (kinesin family member 4A)
- ECT2 (epithelial cell transforming 2)
- TK1 (thymidine kinase 1)
- H2AZ1 (H2A.Z variant histone 1)
- NCBP1 (nuclear cap binding protein subunit 1)
- SPP1 (secreted phosphoprotein 1)
- GPRASP1 (G protein-coupled receptor associated sorting protein 1)
- LEPR (leptin receptor)
- MAPK13 (mitogen-activated protein kinase 13)
- NUSAP1 (nucleolar and spindle associated protein 1)
- KIF4B (kinesin family member 4B)
- SMC2 (structural maintenance of chromosomes 2)
- AURKA (aurora kinase A)
- CDKN1C (cyclin dependent kinase inhibitor 1C)
- MAGI2 (membrane associated guanylate kinase, WW and PDZ domain containing 2)
- CTPS1 (CTP synthase 1)
- CENPF (centromere protein F)
- H2AX (H2A.X variant histone)

Set: PMC4837098-NIHMS713206-supplement-5.xlsx-MR-MR Gene Name NR3C2
Study: PMC4837098
